# asphyxiating thoracic dystrophy 1

Organism: Rattus norvegicus
Source: Alliance of Genome Resources disease annotations
Evidence codes: IEA electronic annotation

An asphyxiating thoracic dystrophy associated with variation in the region 15q13.

Associated genes (1):
- Ift140 (intraflagellar transport 140): implicated via orthology, IEA based on Ift140 (Mmu)

Identifier: DOID:0110085
Synonyms: asphyxiating thoracic chondrodystrophy; asphyxiating thoracic dysplasia; ATD1; chondroectodermal dysplasia-like syndrome; infantile thoracic dystrophy; short-rib thoracic dysplasia 1 with or without polydactyly
Parent terms: is a asphyxiating thoracic dystrophy; is a autosomal recessive disease; is a Ellis-Van Creveld syndrome
